Organism: Bos taurus
Source: Gene Ontology annotations
Aspect: molecular function
Evidence codes: IBA biological aspect of ancestor; IEA electronic annotation

Genes annotated directly (2):
- DYNC1H1 (dynein cytoplasmic 1 heavy chain 1): contributes to, IEA | enables, IEA; IBA
- DYNC2H1 (dynein cytoplasmic 2 heavy chain 1): contributes to, IEA | enables, IEA

Genes annotated directly: enables, IEA; IBA (7):
- DNAH14 (dynein axonemal heavy chain 14)
- DNAH1 (dynein axonemal heavy chain 1)
- DNAH7 (dynein axonemal heavy chain 7)
- DNAH2 (dynein axonemal heavy chain 2)
- DNAH3 (dynein axonemal heavy chain 3)
- DNAH6 (dynein axonemal heavy chain 6)
- DNAH11 (dynein axonemal heavy chain 11)

Genes annotated directly: enables, IEA (4):
DNAH9, DNAH5, DNAH8, DNAH12

GO term: minus-end-directed microtubule motor activity
A motor activity that generates movement along a microtubule toward the minus end, driven by ATP hydrolysis.
Identifier: GO:0008569
Synonyms: ATP-dependent microtubule motor activity, minus-end-directed; ATP-dependent minus-end-directed microtubule motor activity; microtubule motor activity, minus-end-directed; minus-end-directed ATP-dependent microtubule motor activity
Parent terms: is a microtubule motor activity
